amide biosynthetic process
Homo sapiens, Harmonizome dataset GO Biological Process Annotations 2015

The chemical reactions and pathways resulting in the formation of an amide, any derivative of an oxoacid in which an acidic hydroxy group has been replaced by an amino or substituted amino group. (Gene Ontology, GO_0043604)

Link: http://amigo.geneontology.org/amigo/term/GO:0043604
Set type: biological process

Genes (53):
- GGCT (gamma-glutamylcyclotransferase)
- CNDP2 (carnosine dipeptidase 2)
- GCLM (glutamate-cysteine ligase modifier subunit)
- SLC25A15 (solute carrier family 25 member 15)
- SLC25A2 (solute carrier family 25 member 2)
- DMD (dystrophin)
- GGT5 (gamma-glutamyltransferase 5)
- GCLC (glutamate-cysteine ligase catalytic subunit)
- PCSK1 (proprotein convertase subtilisin/kexin type 1)
- CARNS1 (carnosine synthase 1)
- MTHFD2L (methylenetetrahydrofolate dehydrogenase (NADP+ dependent) 2 like)
- MTHFD1 (methylenetetrahydrofolate dehydrogenase, cyclohydrolase and formyltetrahydrofolate synthetase 1)
- FURIN (furin, paired basic amino acid cleaving enzyme)
- GSS (glutathione synthetase)
- SAMD8 (sterile alpha motif domain containing 8)
- GGT7 (gamma-glutamyltransferase 7)
- HAGH (hydroxyacylglutathione hydrolase)
- SGMS2 (sphingomyelin synthase 2)
- DHFR (dihydrofolate reductase)
- NAGS (N-acetylglutamate synthase)
- SGMS1 (sphingomyelin synthase 1)
- GGT1 (gamma-glutamyltransferase 1)
- AANAT (aralkylamine N-acetyltransferase)
- ASNS (asparagine synthetase (glutamine-hydrolyzing))
- CAD (carbamoyl-phosphate synthetase 2, aspartate transcarbamylase, and dihydroorotase)
- HTT (huntingtin)
- SPTLC2 (serine palmitoyltransferase long chain base subunit 2)
- MTHFD2 (methylenetetrahydrofolate dehydrogenase (NADP+ dependent) 2, methenyltetrahydrofolate cyclohydrolase)
- GCH1 (GTP cyclohydrolase 1)
- PNKD (PNKD metallo-beta-lactamase domain containing)
- MTHFD1L (methylenetetrahydrofolate dehydrogenase (NADP+ dependent) 1 like)
- ASL (argininosuccinate lyase)
- MMP7 (matrix metallopeptidase 7)
- GGT6 (gamma-glutamyltransferase 6)
- ASNSD1 (asparagine synthetase domain containing 1)
- BDH2 (3-hydroxybutyrate dehydrogenase 2)
- CEBPA (CCAAT enhancer binding protein alpha)
- MGST2 (microsomal glutathione S-transferase 2)
- ATIC (5-aminoimidazole-4-carboxamide ribonucleotide formyltransferase/IMP cyclohydrolase)
- OPLAH (5-oxoprolinase, ATP-hydrolysing)
- OTC (ornithine transcarbamylase)
- ASS1 (argininosuccinate synthase 1)
- CPS1 (carbamoyl-phosphate synthase 1)
- GART (phosphoribosylglycinamide formyltransferase, phosphoribosylglycinamide synthetase, phosphoribosylaminoimidazole synthetase)
- ASMT (acetylserotonin O-methyltransferase)
- FPGS (folylpolyglutamate synthase)
- SPTLC1 (serine palmitoyltransferase long chain base subunit 1)
- PCSK5 (proprotein convertase subtilisin/kexin type 5)
- ARG1 (arginase 1)
- DHFR2 (dihydrofolate reductase 2)
- ARG2 (arginase 2)
- URAD (ureidoimidazoline (2-oxo-4-hydroxy-4-carboxy-5-) decarboxylase)
- MRPS26 (mitochondrial ribosomal protein S26)
